PMC6961210-mmc4.xlsx-Stomach DOWN-Ensembl Gene ID
Homo sapiens, Enrichr library Rummagene signatures

Study: PMC6961210
Set type: gene sets mined from supplementary tables of open-access papers
Resource: https://rummagene.com/

Labelled down (536):
NKX3-2 UAP1 OVGP1 CCDC17 QRFP DAD1 PIGL ITGB7 TGDS ARHGEF39 HNRNPA1L3 ZNF580 DUSP22 ERN1 CCDC138 GLOD4 PDF DARS2 MTCL1 PGBD2 UQCC6 HSCB RPL7L1 MRPL40 NMU
ZNF511 TMEM255A CDC45 GLB1L2 DTYMK PDCD2 TIPRL FSCN2 HOXB4 ENAH NFKBID BOLA3 ADAMTSL1 UBL4A SPRYD7 MCTS1 POFUT4 SNX15 NAT2 COX11 VBP1 WARS2 RNASE2 COA3 RABGGTB
SNRPB2 HNRNPA1 TMEM97 L2HGDH AOPEP MICOS10 IGFLR1 CWC15 RPRD1A TMEM38B TMEM237 LAS1L COQ3 SNRPA CYB5R5 TSPAN6 VPS35 ZNF146 SERAC1 MPI GPRIN2 POLR2H IFI27 H4C4 CENPM
UPK1B MRPL57 SPRTN GMNN COPZ1 MRPL21 TNFSF4 METTL2A SFXN4 GFI1 NRM HSPBP1 SRD5A3 RPS26 ASAH2 RNASE6 LNP1 TPRKB COQ2 SSBP1 GTF3C4 MIF4GD RANBP1 UQCRHL FLCN
NDUFAB1 SKA2 DUSP28 MRPS15 PPP1R3E MKKS TEX9 MCUB XRCC6 TLCD3A B4GALNT1 TACO1 HELLS RBM14 GDPGP1 TEX30 ESD NUTF2 SLC25A17 PANK2 RBM14-RBM4 SSTR1 RFC3 THUMPD2 RADX
ATPAF2 PIRT PSMD12 METTL2B POLR2D PSMG1 SMIM8 GGH TUSC2 PPP2CA TTI2 SMUG1 DCUN1D3 NOP2 MPLKIP NUDT5 ARV1 HSPA1B PPIE NUDT19 B3GALT9 UNK IPO9 LCMT2 H2BC18
DRG1 MILR1 LYSMD1 PIGM MRPS11 DTX1 CENPW MIS12 DCPS FMC1 RBMX EMC4 COA6 NTPCR ZNF420 PIWIL4 TOMM34 TRIP13 TCIM CDKN3 SLC25A11 MIEF1 PSMG4 SDHAF3 PRPH
H4C5 MINDY4 IFFO1 MAB21L1 AAGAB HCFC1 MTMR2 H2BC11 WDR73 HIGD1B SLC38A11 EIF1AY SUMO3 UFD1 WDR3 TPSB2 NOM1 STMN1 GEMIN4 SPRYD4 KBTBD8 GGPS1 CTSG WDR5B PSMB5
DERL3 MIX23 PPT1 TOMM40 RPL39 MKX HOXA4 PRL SLC18B1 SNRNP27 ZSCAN22 C1QL1 HSPA1A FAM216A PSMC5 IRAG2 IZUMO4 TP53 WEE1 CABP1 CLEC11A XTBD1 PRR7 PYGO2 ATP5MJ
ARL6 TMEM165 EXOSC10 METTL6 CENPU MTRR SHISA2 NDUFC2-KCTD14 CHCHD1 SLIRP ALG10B SUPT7L RFC2 DNASE1L2 RNASE4 GATC H4C14 CCDC51 SYAP1 POGK PRMT1 HYAL3 STXBP4 POLE2 ADSL
RBX1 IGLL5 TMEM25 RPS26P11 PRR3 GLA MRPL27 SLC35A4 H4C12 H4C15 NDUFC2 TATDN1 GTPBP3 HSD17B10 ADSS2 GIPR ARSI ALOX5AP LYRM4 MRPS23 UFSP1 MRPS16 PRPS1 EIF2B2 SNAI3
HNRNPA1L2 MCTS2 EDARADD MITD1 ZNF274 GLRX2 GLO1 ZNF512 BTG3 PGBD1 RPL36A ZNF688 SLC25A51 GPS2 IFI27L1 FMC1-LUC7L2 SMIM10L1 NUDT17 SNRNP25 RPL17 RWDD1 VMP1 ARMC6 TAF9B EXOSC2
METTL23 COMMD4 H4C6 PDCD4 KIAA1191 NT5C3B PCLAF MCAT EIF2AK3 U2AF1 SLC67A2 BRD9 DNAAF2 SLC36A4 TOMM20 BBC3 POP4 CDK1 DOLK SUZ12 COQ7 KLHL8 H2BC5 H4C11 POP7
FKTN MBTPS2 H4C8 RFT1 FDXACB1 FOXP2 GUSB RNASE3 ALG10 HOXB6 COX20 H4C1 SDHAF2 PBK DOLPP1 B3GALT4 SLC35G2 MTERF1 ZNF23 ABL2 TSNAX NME1 EIF1AX PCMT1 BUB1B
UBE2D2 ALKBH6 MDH2 SKIC8 SLC35B4 NOP56 PTGER1 NDUFA12 DCTPP1 IL11 CINP ALG14 ATP1B3 RPL21 MAP3K14 TPSAB1 FANCC ZNF367 IGLL1 LYPD3 CXCL1 EEF1E1 PM20D2 DDX55 HTR2B
CDCA7 CDPF1 RPL9 NUP155 MACIR TRABD LGR5 NT5DC3 EFTUD2 UTP25 DIAPH3 H2AC25 APTX H4C13 BLOC1S4 MCUR1 ADAT2 TMEM39B TDRD9 RABIF CXCL2 CMSS1 PSMB7 PHF19 ABCB9
CHST2 WDR77 PAN3 PDCD5 DONSON TIMCC HIC1 CDCA5 ZNF569 CBX8 ALG9 UQCRH EGLN2 KIF7 ALG8 H4C2 CENPN VGF SPSB2 EIF4E2 SFXN1 VPS29 HARBI1 MRPS17 TRIAP1
TEDC1 CXCL3 NBDY ATP6V1G1 NAA20 CLDND2 ZBTB45 TMEM107 CEBPZOS IFI27L2 TRNAU1AP DERL2 EXOSC5 TMED2 ID3 CSE1L MPV17L2 EDC3 PAICS YPEL4 PLA2G12A ADORA2B BIRC5 VPREB3 MRPL51
DPCD TMEM18 VMA21 LBR CTPS1 F2RL2 RBM3 LY6G5C DMAC2 ORMDL2 POLR2C ALKBH3 CARS2 H2AC20 CHI3L1 ASB6 LCLAT1 NEU3 LUC7L2 CCDC47 MTHFS ZNF575 TNFRSF18 FARSB ZNF446
ZBTB9 MDP1 PWP2 HACD3 H4C16 BRCA1 SNRPE MRPL46 HSBP1 HDDC3 EMG1 WDR4 NAT1 SMIM11 AK2 VDAC2 TMEM106C SRGN CCNC IQCC H1-2 PSTK USP39 GAL NABP2
ELANE MYCBP SLC25A52 ZFP64 RBM4 BLMH SIGMAR1 SMARCB1 XPO5 SUV39H1 ZNF18 H4C9 RPF2 VRK1 H4C3 ZDHHC6 POLA2 TRMT10C BBS4 ERAL1 PIN4 CNIH4 CD72 CHCHD7 RFC5
PPM1G PSMB1 RAD18 RCN2 ARTN TAF10 LSM4 PLD6 LRRC75A ADORA2A CENPV
